Organism: Homo sapiens
Source: ChEA3 tissue library, hematopoietic
Content: genes co-expressed with the factor in samples of this tissue

Co-expressed genes (300):
KLRC3, RP11-325M4.2, GPR101, RP11-571E6.1, RP11-476M19.1, CH17-264B6.4, CSAD, FAM204BP, RP11-313P13.4, HMGB3P15, UGT1A8, AC004911.2, CTD-2235C13.1, AC005255.6, BOLL, DMRTB1, SOCS5P1, FAM25C, ACADSB, GAPDHP17, CCDC182, DPRXP6, POLB, KLHL7, JAKMIP1,
FAM25BP, CBR4, MYRFL, RP1-49C23.1, PRDM6, ATG14, RP11-321E2.8, ZYG11B, TGFBR3, KLRC2, UVSSA, ADHFE1, ERICH5, OFD1P12Y, RP11-277P12.6, OR52E2, RPL7AP69, SEPTIN14P21, KIR2DL4, LMO7DN, LRRC28, PMS2CL, DPPA5P4, RARS1, PMS2P6,
TRAC, NANOGP6, NPM1P36, RP11-429O2.1, TACR2, TTC23, RP11-583F24.4, AP003419.11, PILRB, CRTAM, GDA, HRH4, C1orf52, FAH, CD3D, ENPP6, SPEN, TRPM3, UBE3D, DDHD2, PLA2G10, ARAP2, FAM13C, UBQLN1, ZNF148,
FBXW12, CD84, PANO1, CKAP2P1, OR4A40P, DDX59, SAR1A, TRGC2, SIRPG, HMGB1P48, SEPTIN14P2, OR14I1, AC244489.1, FGD5P1, TDRD7, PMS2P10, SEPSECS, CD8B, RP11-402P6.13, PMAIP1, RP3-422G23.4, MTND4P30, PAPOLG, AP000568.2, FCHSD1,
CRAT, CCDC38, RORA, SGCA, NPIPA8, RGS3, R3HDM1, RP1-142O9.2, CTD-2114J12.1, CCDC144BP, OR7A5, RND2, PSMD6, TNFRSF14, ZNF318, FLT3LG, ARFIP1, ARL6IP1P2, GS1-309P15.3, AF011889.5, GPHRB, GLT8D2, RP4-733B9.1, MTCO2P4, KLRC4-KLRK1,
APOBEC3H, AC007040.11, SRSF3, HUNK, WDR97, SLC2A11, FAHD2CP, NPTXR, MAN2B2, CPSF6, PHACTR4, TBCAP3, POLR3H, VSTM5, CRBN, AK1, ETNPPL, RBM34, PARP15, NXNL1, CYP21A1P, USP33, POLD4, TAF4, RPL35P9,
RP11-183C12.1, BROX, INPP4B, RPL17P1, ZMYM6, ZNF646P1, PRPF40A, AKR1C4, SLC68A1, TRDJ3, SEC11B, RP11-348A7.1, CNIH2, ZNF564, FOXP3, RP11-763B22.3, ZNF723, DNAH2, STARD9, PMS2P11, SIRT2, RP1-180M12.1, RP4-792G4.3, AC009965.1, SLF1,
STAMBPL1, RPL6P21, RP11-430G17.1, PRMT7, CTSL3P, MAN2A1, MAP3K5, GBP6, RP4-791C19.1, SMPD3, DIS3, SLC12A8, IRGM, AC006499.6, SPINK1, OR4F13P, GRPEL1, KIF2B, BRI3P1, BRWD1, CCDC142, MMP13, MTND5P15, CTD-2213F21.1, CARD8,
CCND2, ZNF138, ALDH8A1, FAM194C, TMEM108, GSTT4, SMIM26, PLCD3, EPG5, CTD-2568A17.1, FLG2, RP5-1106H14.1, RP11-760D2.4, DZIP3, SYT15, ANKRD20A17P, TSNAXIP1, ZRANB2, VIPR2, RP11-688H10.1, RPL23AP87, NPIPA7, ZDHHC19, CADPS2, MTF1,
SYDE2, RP11-249L21.2, NPM1P30, AFG3L2P1, RPL7P38, OTUD4P1, TRAPPC2B, SNX19P3, RP11-409O11.3, RP1-89D4.1, CEP112, CTD-2323K18.2, OR13F1, AC024937.6, TMEM40, CTSW, PPM1G, BEND7, ZNF680P1, CD2, KCNH5, CTD-2046J7.1, CFAP68, PLEKHA2, AMD1P4,
SRGAP2, GTF2IP9, CITED1, IQCB1, RP1-37M3.8, RPL21P135, AC007000.10, AP000593.6, KRT8P28, TPST2, XXBAC-BPGBPG24O18.1, WWP1, AC079325.5, MMGT1, IGBP1P3, PTPN4, CCDC59, KAT6A, RP11-175B9.3, B4GALT6, POLR1B, ASB1, GPR153, ZNF600, ZG16,
MEIS1, GORAB, ABCB11, NPM1P49, HNRNPA1P57, RP11-173A8.2, OR2L9P, NOL8, MYH7B, AF196972.3, ZNF461, ZFP14, ANO2, ZNF510, SMIM19, TRIM52, CCDC60, ZNF99, DDX19B, EHBP1, CBLB, SKP1P1, BTN3A1, RNF103-CHMP3, CASP8AP2

Transcription factor: NFATC2 (nuclear factor of activated T cells 2)
